Organism: Homo sapiens
Source: Human Phenotype Ontology gene annotations

Genes with this phenotype in their diseases (3):
- CASQ2 (calsequestrin 2): catecholaminergic polymorphic ventricular tachycardia 1 (OMIM:604772, 5/6)
- RYR2 (ryanodine receptor 2): catecholaminergic polymorphic ventricular tachycardia 1 (OMIM:604772, 5/6)
- TRDN (triadin): catecholaminergic polymorphic ventricular tachycardia 1 (OMIM:604772, 5/6)

Phenotype: Effort-induced polymorphic ventricular tachycardia
Polymorphic ventricular arrhythmias of varying morphologythat do not exist under resting conditions but appear only upon physical exercise or catecholamine administration.
Identifier: HP:0004758
Synonyms: Catecholaminergic polymorphic ventricular tachycardia; Exercise-induced polymorphic ventricular tachycardia
Parent terms: is a Ventricular tachycardia
